Organism: Homo sapiens
Source: ChEA3 tissue library, circulatory
Content: genes co-expressed with the factor in samples of this tissue

Co-expressed genes (300):
XRN1, TET2, KDM7A, BRWD1, ARID2, KMT2C, BRWD3, HELZ, ZMYM2, RAPGEF6, SMCHD1, LYST, CEP350, CEP85L, AP000769.1, ZBTB25, MAP3K2, TAOK1, RP11-632K20.7, USP15, ZC3H11A, ZFP14, VCPIP1, ATAD2B, B4GALNT2,
ZBTB44, CRLF3, CYB5R4, BAZ2B, SLC60A2, GCSAML, SMG1P1, PHIP, C12orf76, PTEN, EFCAB13, TRIM33, ZFYVE16, GPATCH2L, N4BP2L2, INO80D, RBAK, AGO3, USP34, KLRD1, NPAT, PHF3, LCOR, AC092881.1, KCNJ13,
DMTF1, TUT4, JMJD1C, NSD3, ATRX, ERBIN, EYS, GLB1L3, MKLN1, AKAP9, ZNF141, REV3L, RFX3, VPS13C, SNX13, TC2N, KIAA0825, TET1, ZNF638, MARCHF1, ZNF791, MED13, ATXN7, NIPBL, EFCAB5,
NCKAP1L, ZNF445, LNPEP, RP11-646I6.3, WHAMMP3, CTD-2554C21.2, RP11-484L7.2, CLK4, SCAF11, GOLGA2P5, AKR1B15, HMBOX1, HELB, ASH1L, LHFPL5, POU2F1, PPP1R12A, ARHGEF6, PHC3, SHPRH, OLA1P3, ERVW-1, POLK, ZNF160, TRAPPC3L,
DNAJB14, DMXL2, MTO1, SREK1, CRYBG3, MAK, ZNF233, RP11-453N18.1, PGBD2, GPR18, USP37, OXNAD1, ZNF33A, MBD5, ZNF264, ZNF654, ZEB2, REL, SMAD2, TIGD1, SLC11A1, GPRIN3, NUFIP2, ZNF283, RNF217,
NFAT5, FNTA, RP11-274B21.1, MLH3, ZNF347, ZNF75D, SOS2, SMG1, GALR1, MON2, TMEM14EP, RP11-157K17.5, KIAA2012, ACAP1, SPATA6L, ZNF37BP, PKHD1, HECA, NKTR, PIKFYVE, HOOK3, ZNF675, SPOPL, ELF2, USF3,
DDHD1, TASOR, RSBN1, ZNF506, FGFR1OP2, SAMD8, POC1B, ZNF776, PTAR1, ZNF788P, LPP, SP3, ZBTB37, FAM13A, KANSL1L, C9orf72, DCP2, VMP1, RP11-153M7.3, DGKH, ACSM2A, PCNX1, ZNF107, NOTCH2NLA, ZNF224,
RP3-509L4.3, ZNF470, CREBZF, RLF, DELEC1, TEX35, RICTOR, ZNF37A, UBN2, RP11-203I2.2, ZNF546, ZNF451, HLA-DPB2, CAPN7, ADAM28, MYO1F, CCDC30, SERPINA10, RP11-393I2.2, SIGLEC10, NPAP1, BLTP1, ODF2L, TMC2, PTBP2,
RP11-437B10.1, CD302, BRD10, RP11-33B1.1, CPLANE1, DICER1, CLMN, SETX, CHD9, CCDC125, SPEF2, GOLGB1, CTDSPL2, CHD2, PDE6A, ALG13, ZNF555, LRIG2, ITK, PUS10, CFLAR, ASPA, POLR1HASP, CNTLN, RBM39,
RP11-182I10.2, ZNF518A, IRAK3, CSF3R, ZNF708, N4BP2, RP11-1023L17.1, AL023806.1, SLC25A36, ZNF83, GPR155, GLUL, AC073333.1, AC008072.1, MYO9A, HAPSTR1, PDXDC2P, FOXN3, PDK1, ATP8B4, AP3B2, ROCK1, ARHGAP15, NXNL2, SMG1P3,
PIK3CA, FBXL4, BMS1P17, IGFL4, PAPOLG, CEP95, SFT2D2, UNC80, RP11-188C12.2, MED13L, PFN1P2, ZNF529, ZNF615, FAM151B, CDKL5, PHF20L1, INTS6, GADL1, VPS13B, SYK, METTL21AP1, VNN3P, ASB4, SBF2, BACH1,
ZNF562, ADAM32, ZNF280D, ABCA5, PLG, RPAP2, TTC34, UTY, ZNF670-ZNF695, PDE3B, RALGAPA1, CTD-2311M21.2, PPP5D1P, AAK1, UBXN7, SMAD4, ZDHHC17, DENND4C, CFL1P1, CCDC7, ZNF808, ANKRD36, NPHP3, CHD1, PJA2

Transcription factor: ZNF292 (zinc finger protein 292)
